# CBC2

Organism: Saccharomyces cerevisiae
Source: YeastEnrichr library PPI Hubs BioGRID 2018
Set type: interaction partners of the named gene

Genes (179):
AAR2 AIR2 BRE1 BRE5 BRR1 BRR2 BUD13 BUR2 CBC2 CBF5 CDC33 CDC40 CEF1 CLF1 CTK1 CUS1 CWC15 CWC2 CWC21 CWC22 CWC23 CWC25 DBP2 DBP3 DED1
DHH1 EBS1 ECM16 ECM2 EFG1 FAS2 FIP1 GAR1 GBP2 GFD1 GIS2 HPR1 HRB1 HSH155 HSH49 IOC3 ISY1 KAP95 KRE33 KRR1 LEA1 LHP1 LSM12 LSM4 LUC7
MAP2 MEX67 MFT1 MOT1 MRD1 MSL1 MTR2 MTR4 MUD1 MUD2 NAB2 NAB3 NAB6 NAF1 NAM8 NHP2 NOP1 NOP10 NOP14 NOP53 NOP56 NOP58 NOP6 NOP8 NPL3
NRD1 NSR1 NTC20 NUP1 PAB1 PAF1 PAP2 PAT1 PBP1 PCS60 PGI1 PHB1 PHO86 PMA1 PRP11 PRP16 PRP18 PRP19 PRP2 PRP21 PRP22 PRP3 PRP31 PRP38 PRP39
PRP4 PRP40 PRP42 PRP43 PRP46 PRP5 PRP6 PRP8 PRP9 PUF2 PUF3 RAD24 REX4 RIE1 RLP24 RNA14 RNA15 RNQ1 RPB3 RRP5 RSE1 SAC3 SBP1 SDA1 SEN1
SGN1 SGV1 SLU7 SMB1 SMD1 SMD2 SMD3 SME1 SMT3 SMX3 SND2 SNF2 SNF5 SNF6 SNL1 SNP1 SNT309 SNU114 SNU56 SNU66 SNU71 SPP381 SPP382 SRO9 SRP1
SSB2 STO1 SUI2 SVL3 SWI3 SWP82 SWT21 SYF1 TCB3 TEX1 TGS1 THO2 THP2 TIF4631 TIF4632 TIR1 TOR1 UBP3 URB1 URB2 UTP13 UTP9 VPS1 XRN1 YHC1
YHS7 YJU2 YRA1 YRA2
